SAGA complex
Rattus norvegicus, Gene Ontology annotations

A SAGA-type histone acetyltransferase complex that deubiquitinates H2A and/or H2B. This complex is organized into several functional submodules: a structural core including the activator binding module and consisting of ADA1 or a homolog, members of the SPT and TAF protein families as well as promotor recruitment factor TRRAP/TRA1, a histone acetyltransferase (HAT) module consisting of GCN5/KAT2A or PCAF/KAT2B, ADA2, ADA3/NGG1, and SGF29 or homologues thereof, a histone deubiquitinase (DUB) module consisting of ATXN7/SGF73, ATXN7L3/SGF11, ENY2/SUS1 and USP22/UBP8 or homologues thereof, and in some taxa a splicing module consisting of SF3B3 and SF3B5 or homologues thereof (not in fungi). In budding yeast also contains Spt8 which distinguishes it from SAGA-like (SLIK) complex (GO:0046695).

Identifier: GO:0000124
Synonyms: Spt-Ada-Gcn5-acetyltransferase complex
Parent terms: is a SAGA-type complex; is a peptidase complex
Aspect: cellular component
Evidence codes: IBA biological aspect of ancestor; IEA electronic annotation; ISO sequence orthology

Genes annotated directly (10):
- Atxn7l3 (ataxin 7-like 3): part of, IBA; IEA; ISO
- ENSRNOG00000068380: part of, IBA
- Sgf29 (SAGA complex associated factor 29): part of, IEA; IBA
- Supt20h (SPT20 homolog, SAGA complex component): part of, IEA; IBA
- Supt20hl1 (Supt20h like 1): part of, IEA
- Supt20hl2 (SUPT20H like 2): part of, IEA
- Tada1 (transcriptional adaptor 1): part of, IBA; IEA; ISO
- Tada3 (transcriptional adaptor 3): part of, IBA; IEA; ISO
- Taf6 (TATA-box binding protein associated factor 6): part of, IEA
- Taf9 (TATA-box binding protein associated factor 9): part of, IBA; ISO

Genes annotated directly: part of, ISO (6):
- Tada2a (transcriptional adaptor 2A)
- Tada2b (transcriptional adaptor 2B)
- Taf10 (TATA-box binding protein associated factor 10)
- Taf5l1 (TATA-box binding protein associated factor 5 like 1)
- Trrap (transformation/transcription domain-associated protein)
- Usp22 (ubiquitin specific peptidase 22)

Genes annotated directly: part of, IEA; ISO (6):
Eny2 Kat2a Supt3h Supt7l Taf12 Taf6l
